# tacrine

Organism: Rattus norvegicus
Source: DrugCentral

Targets (11):
- Ache (acetylcholinesterase): pIC50 7.34; enzyme
- Adra1a (adrenoceptor alpha 1A): pIC50 5.56; gpcr
- Bche (butyrylcholinesterase): pIC50 8.05; enzyme
- Chat (choline O-acetyltransferase): pKi 9.82; enzyme
- Chrm1 (cholinergic receptor, muscarinic 1): pIC50 5.23; gpcr
- Chrm2 (cholinergic receptor, muscarinic 2): pIC50 5.68; gpcr
- Chrm3 (cholinergic receptor, muscarinic 3): pIC50 5.23; gpcr
- Chrm4 (cholinergic receptor, muscarinic 4): pIC50 5.23; gpcr
- Chrm5 (cholinergic receptor, muscarinic 5): pIC50 5.23; gpcr
- Hnmt (histamine N-methyltransferase): pIC50 6.96; enzyme
- Maoa (monoamine oxidase A): pIC50 7.4; enzyme
